# ZNF829 (zinc finger protein 829)

Organism: Homo sapiens
Source: ChEA3 tissue library, heart
Content: genes co-expressed with the factor in samples of this tissue

Co-expressed genes (300):
MCPH1, ZNF470, ZNF788P, RP11-153M7.3, ZNF546, DLEU1, ZNF490, ZNF273, POLK, ZNF549, ZNF845, ZNF674, ZBTB35, CREB1, PUS7L, ZNF793, ACVR2A, SSTR2, ZNF529, RAB11FIP2, ERCC8, EFCAB3, DTWD1, ZNF283, HAUS2,
CA5B, METTL6, GPATCH2L, KIAA2012, BCLAF3, ZNF578, OPRD1, STXBP4, DNAI4, CHST6, ZNF321P, SLC35A3, GEMIN6, RP11-226E21.4, UBE2Q2P2, RP11-9J18.1, USP3, KIF6, NCMAP, MTO1, RP11-308D16.2, HYCC2, ZNF717, STX17, ZNF876P,
INO80D, SMIM8, TULP4, MTERF1, NUGGC, ZNF790, KIF27, PFN1P2, MFAP3, DFFB, RP11-252A24.2, ZRANB1, WRN, NAALADL2, HLA-L, SUZ12P1, ZNF28, SUGT1, RP11-47I22.4, RSRC1, KRT18P31, SMG1P1, FAM227A, TTC21B, ZNF736,
HYDIN, NBPF12, TMF1, ZNF154, PRR4, TPH2, WDR89, RRN3P1, ROCK1, GUSBP9, ZNF773, KRIT1, IFT38, CCDC171, RPSAP36, KCNB1, AC156455.2, CHST12, MDM2, CDC14A, MCM9, USP8, PIGB, TANGO6, CCDC148,
ZNF44, DISC1, RP11-1023L17.1, EDRF1, ZNF805, THUMPD3, ZNF322, GOLGA8R, LRRC37A17P, ZNF780A, SPECC1L-ADORA2A, PCDHB11, USH2A, GTF2IP7, WDR17, DNAAF1, NSUN3, WDR70, ZNF573, ANKRD36C, CAPS2, CCR4, ZNF268, CATSPERB, CUL5,
NMNAT1, ZNF442, ABRAXAS1, SLC25A16, CECR7, ZNF774, ERCC6L2, SHQ1, ZNF595, ZNF548, GUSBP2, LRRC58, HSD17B2, PRELID2, SPTY2D1, ZNF701, ZNF519, TAOK1, ZNF141, GNB4, ZNF225, TMEM260, LINC01347, CSNK1G1, TTC5,
DET1, SMIM31, SPATA17, SYT16, UBE2Q2P1, ZNF518A, GANC, DIAPH2, BRI3BP, LRRC37A15P, ALG14, BIRC6, ZNF718, FANCC, CDC40, FAM221A, CSNK1A1, LRRC36, ZNF559-ZNF177, PKD2L2, DNAH3, SCIMP, RP11-98J23.2, ADAMTS7P4, CTD-2245F17.3,
NOL10, ZBTB1, ZNF19, LCORL, BMS1P1, AC007040.11, MYCBP2, CFAP107, LRRC8B, HEATR3, PARG, POLR1HASP, PHB1P12, KRABD5, ADAM20, CFAP92, ZNF26, LL22NC03-80A10.6, SMG1P6, RP11-568K15.1, CFAP44, CCDC18, ZNF880, EIF2AK3, SRGAP3,
MED6, LONP2, TMEM33, DNAL1, RP11-646I6.3, USP6NL, TPTEP1, CSPG4P11, STON1-GTF2A1L, LRRC37B, PRKG1, RPL23AP32, ZNF569, CNOT10, ZNF286B, DMXL2, ATOSA, SCART1, BMS1, CEPT1, SAMD5, AP000769.1, SMG1P5, FRG1HP, CEP152,
STXBP5, CTD-2026D20.3, SLC68A1, ANKRD20A3P, MED18, KCNJ13, CRX, ZKSCAN7, FAR2, SLC25A51, RDH16, ZNF433, WARS2, ARAP2, NBPF1, ITPRIPL2, FBXO25, MYO9A, KAT6B, ZNF778, CNTLN, FAM151B, SRGAP1, DHX29, DFFA,
ZNF527, PRPF18, ZNF615, PTPRG, ALG10, NRIP1, PTEN, MNAT1, NFATC3, DPY19L4, SLC16A10, MOSMO, CTD-2331H12.8, MAGI2, ZNF816, RP5-1021I20.4, SENP8, ABCC6, LRRC74B, ZNF37BP, ZNF551, XKR4, CIBAR1, SMAD1, SLC13A4,
MITD1, JRK, PARGP1, ATP6AP1L, CASP8AP2, C21orf91, VDAC1P8, MACC1, DNM1P46, CTTNBP2NL, SLC71A3P, NBPF15, ZNF543, RCAN3, SLC22A20P, UHRF2, RP11-507M3.1, HECW1, UHRF2P1, ZNF761, ZFAT, MACROD2, DNAH14, SIGLEC8, POT1
